Gene list: Nucleus ambiguus, dorsal division
Species: Mus musculus
Database: Enrichr library Allen Brain Atlas
Set type: genes expressed above or below the brain average in a brain structure
Resource: http://www.brain-map.org/

Up-regulated or higher (301):
Cxcl10, Eda2r, C11ORF53, Aass, Hs3st1, Synrg, Adgrg7, Mrpl10, Zbtb1, Gja3, Xirp2, Papss1, Tyms, Ptgr1, Bag2, Gsdmd, Cdkl4, Cd151, Saxo4, Pcyox1l, Mmrn2, Aen, Surf2, Gfi1b, Rab2b,
Palb2, Engase, Nccrp1, Il4ra, Gpr61, Cisd2, Gfi1, Rad17, Nt5c1b, Ghrh, Aste1, ZNF384, Abhd11, Reep4, Cops3, Rin2, Syt3, Myo1a, Hlx, Apoa4, ZNF559-ZNF177, Slbp, Nsun5, ZNF444, Sit1,
Pigz, Slc4a8, Aanat, Syncrip, Gtf2b, Dcaf15, Serpini2, Ccl1, Fam169a, B3gnt8, Tirap, Pilrb1, Elovl2, Dusp22, Tmed1, Smad6, Edn3, Kank1, Golt1b, Adam9, Mrps21, Angptl2, Kmt5c, C4ORF51, Lats1,
SERPINA3, Gsdme, Tigd4, KIAA0430, Pkp1, Pak2, Rbm11, Atic, Mvk, Mrpl20, Ihh, Setbp1, Urb2, Topbp1, Pram1, Nup160, Agap1, Lrsam1, Itpripl1, Vac14, Gne, Sema4a, Cavin1, Itgax, Adamts3,
Acbd3, Atp1b4, Flt1, Tyw2, Lsm3, Gfus, Als2cl, Nod1, Wnt2b, Col14a1, Il18bp, Adora3, Cyp7a1, Nherf2, Bckdk, Gls, Myo1g, Klhl24, Btnl9, Pms1, Ido1, Fbxo5, Slc24a1, Eif4b, Parp16,
Dctd, Wdfy4, Hmgxb3, Atp5mf, Lsm4, Col6a6, Slc15a5, Hsd17b7, Mrps22, Alkbh4, Vwa2, C10ORF76, Bcam, Pex14, Lpin1, Slc11a2, Txlng, Kcnj1, Anxa2, Veph1, Msh2, Fgfr4, ZNF519, Cd79b, Rpap1,
Rhoj, Poc1b, Gsc, Ano4, Slc22a15, P2ry14, Utp6, C5ORF28, Pigx, Fbxo2, Wnt4, Acrbp, Spata16, Mall, Srpk3, Tsc22d4, TAS2R1, C16ORF54, Tas1r1, Tm2d1, C1ORF234, Cd48, Cd300lf, Pcbp3, Rnf168,
Aqp9, Fgf15, Alms1, Alg2, P2rx3, Ugp2, Cdcp2, Nr2c2ap, Pfdn2, Zfp1, Dcn, Grb7, Sdf2, Pdilt, Cpne1, Prss37, Spata9, Scn9a, Rbms1, Syt15, Klrg2, Bfsp1, Samd3, Popdc3, Tacr2,
Itpr2, Cnn1, Lipe, Zfp511, Xbp1, Rgs10, Pou2f1, Ccdc83, Bbs7, Wdr5b, Lrrc14, Fgf21, Asb6, Dynlt2b, Letmd1, Itgb1bp2, Foxl1, Tnfrsf1a, Ghsr, Nfe2l2, Qtrt2, Myc, Gem, Stk32b, Bcl3,
Lmo2, Mfsd1, Rgsl1, Galnt12, Krt28, Drc3, Adamts2, Hebp2, Fance, Rtkn2, Fmo3, Cdkn2d, C11ORF73, Lrrc69, Tek, Med4, Chmp1b, Caskin2, Trim72, ZNF804B, Tk1, Exd1, Ar, Rrp12, Hal,
Gstm3, C10ORF2, Dusp28, Hapln1, Homer3, Dnmt3a, Snx8, Pik3cg, Utf1, Bpifb6, Map3k11, Axin1, Mcc, Cep164, Cox10, Syk, Glb1l, Fez2, Mob3c, Hars1, Tmem80, Sdr16c5, Wnt1, Clec11a, Mettl14,
Trip4, Stbd1, Adamts14, Anxa4, Stc2, Gnat3, Dnai7, Nxnl2, Rab32, Hoxc11, TP53BP2, Galr2, Xkr9, Khk, Slc9d1, Dbh, CMTM2, Marveld2, Tgif2lx1, Scnn1g, Isg15, Nrf1, Cast, Skap1, Rhbdd1,
Oas1b

Down-regulated or lower (300):
Ddx3x, Col22a1, Pnpla1, Ect2, Rhobtb2, C5ORF46, Foxf2, SLCO6A1, Rnase13, Dctpp1, Snrnp35, Gsg1, Bhmt, Pop1, Mettl8, Klrg1, Smarcc2, Prnd, C6ORF120, Ccdc28a, Sergef, Mmp12, Cfi, Acp3, Wdr17,
Myod1, Sult1c2, Sidt2, Or10w1, Chst3, KIAA1324, Slc35f4, TMEM110-MUSTN1, Neurl3, Ptgis, Micos10, Hif3a, Smad2, Lims2, Tmem17, Eya2, Tmem212, Dydc2, A3galt2, Cnpy4, Tgfb1, Gabra1, Ppfibp1, Ston2, Rnf141,
Lmbrd1, Psme1, Slco2a1, Umod, Ppp1r42, Dnajc4, Exosc10, Usp4, Prss33, Ly6g5c, Tafa2, Capn6, ZNF334, C17ORF98, Lyg1, Gtpbp10, ZNF205, FAHD2B, Ero1a, Mfrp, Ankk1, Grm6, Phf13, Tlr3, C9ORF152,
Anapc16, Scgb3a2, Bbs9, KRTAP13-2, Cpxm2, Uap1l1, Zfp865, C2ORF57, Galc, Spg21, Nsmce4a, Nhlh2, Cldn8, Ccnyl1, Cfb, Sash3, Fcsk, Slc6a20b, Gpr132, Gpr15, LOC100129924, Serpinb11, Xylt2, Ppp1r11, Or9a2,
C1ORF95, Rpp40, Pdx1, Csf2ra, Ptges2, Apip, Ifit1bl2, Dnaaf4, Abhd15, Tmem168, Tbc1d13, Spata2, Rsbn1, Pigyl, Rln1, Klk5, Slc39a1, Sulf1, Thsd1, Ier3ip1, COMMD3-BMI1, Pign, Ugt2a2, Mdm4, Slc12a7,
Pdcd1, Cyyr1, Ccnj, Psmg3, Dydc1, Setx, Coq8a, Fshr, Snai1, Oxgr1, Ift38, Vrk1, Epor, C17ORF67, Ccdc117, Krt40, Lyl1, Cstf3, Chrac1, Zpld1, Asrgl1, Pf4, Tsku, Sack1c, Garin1b,
Psd2, Rpgr, Il17re, Bcl9, Adnp2, Magee2, Cul2, Ugt2b5, Zc3h10, Bex4, Fxyd1, Morc4, Vgll2, Xrra1, Cst11, Sbds, Cntrob, Kdm4b, Sema4c, Sectm1b, Ctdspl, Srpx2, Nt5c2, Slc1a3, Dipk1c,
C7ORF25, Whr1, Cxcl14, Sar1a, Otud4, Lsr, Unc5d, Fndc8, Eef1g, Lamb1, MRGPRX4, C6ORF163, Lag3, Tram1, Bmp2, Smagp, Slc5a9, F3, Ext2, Efcab5, Hephl1, Parp8, C19ORF45, Atpsckmt, Shisa2,
Gkn2, Gpx8, Prdm9, Magt1, Chac2, Mamdc2, Zfpl1, Sh3gl3, Flvcr1, Slc15a3, Gpr35, Kcnk15, Prrc1, Zfp551, AKR1C4, Mmp8, Nlrp2, Tec, Oxnad1, Tjp2, Ndufb11, Trappc9, Tfap2d, Cdc42ep2, Cpsf7,
Snx15, Krt24, Mfsd2a, Agbl5, Prss57, Mnd1, Armc1, ZNF648, Klf15, Or51i2, Setdb1, Rassf1, C2ORF72, Pm20d2, C11ORF88, Fap, Slc25a18, Tmem237, Utp23, Ccl25, Pck1, Slc6a19, Wls, Rictor, Rgr,
Ddx31, Rdh5, Naa35, Tef, Ifitm5, C1qc, Gda, Nr2f1, Ncoa3, Mis12, Cnga2, Zbtb11, Pde5a, Eps8l2, Arhgap42, Ptprn2, Cbx7, Hacl2, Chchd5, As3mt, Cyld, Dpy19l3, Rarg, Adamts10, Lama5,
Npnt, Alg3, Tab2, Ttc13, Rnase12, Ss18, Dhx16, Rtl6, Traf4, CXORF66, Cdc6, B3gat2, Hsh2d, Syne2, Cyp11a1, Pigl, Man1a2, Pprc1, Tbc1d20, Ythdf3, Dapk2, Rars2, Casp7, Rfwd3, Plk5
